Pan troglodytes: curated Gene Ontology annotations (part 7 of 7)
Source: UniProt-GOA
Evidence codes: EXP inferred from experiment; IDA direct assay; IPI physical interaction; ISS sequence or structural similarity; NAS non-traceable author statement; ND no data

presynaptic membrane assembly (biological process, GO:0097105)
- LRP4: involved in, ISS

primitive streak formation (biological process, GO:0090009)
- LHX1: involved in, ISS

progesterone metabolic process (biological process, GO:0042448)
- CYP17A1: involved in, ISS

prolactin secretion (biological process, GO:0070459)
- VIP: involved in, ISS

prostaglandin biosynthetic process (biological process, GO:0001516)
- PRXL2B: involved in, ISS PMID:18006499

prostaglandin secretion (biological process, GO:0032310)
- LEP: involved in, ISS

protein K27-linked ubiquitination (biological process, GO:0044314)
- TRIM10: involved in, ISS

protein K29-linked ubiquitination (biological process, GO:0035519)
- TRIM10: involved in, ISS

protein K6-linked ubiquitination (biological process, GO:0085020)
- BRCA1: involved in, ISS

protein K63-linked ubiquitination (biological process, GO:0070534)
- TRIM5: involved in, ISS

protein N-linked glycosylation (biological process, GO:0006487)
- FUT9: involved in, ISS
- FUT6: involved in, ISS
- FUT5: involved in, ISS
- ST3GAL1: involved in, ISS
- FUT8: involved in, ISS
- FUT4: involved in, ISS
- FUT3: involved in, ISS

protein O-linked glycosylation (biological process, GO:0006493)
- FUT9: involved in, ISS
- FUT6: involved in, ISS
- FUT5: involved in, ISS
- EOGT: involved in, ISS
- FUT4: involved in, ISS
- POMGNT2: involved in, ISS
- FUT3: involved in, ISS

protein O-linked glycosylation via fucose (biological process, GO:0036066)
- FUT6: involved in, ISS
- POFUT1: involved in, ISS
- POFUT2: involved in, ISS

protein O-linked glycosylation via mannose (biological process, GO:0035269)
- POMGNT2: involved in, ISS

protein autoubiquitination (biological process, GO:0051865)
- BRCA1: involved in, ISS

protein dephosphorylation (biological process, GO:0006470)
- DUSP29: involved in, ISS

protein folding (biological process, GO:0006457)
- CRTAP: involved in, ISS
- PDIA4: involved in, ISS
- PPIB: involved in, ISS

protein heterotetramerization (biological process, GO:0051290)
- KRT1: involved in, ISS

protein homooligomerization (biological process, GO:0051260)
- RBMX: involved in, ISS

protein homotetramerization (biological process, GO:0051289)
- DEFA5: involved in, ISS
- ALDOA: involved in, ISS

protein localization to cell surface (biological process, GO:0034394)
- EMP2: involved in, ISS

protein localization to microtubule (biological process, GO:0035372)
- CRIPT: involved in, ISS (has input UniProtKB:K7D6R2)

protein localization to plasma membrane (biological process, GO:0072659)
- DPP6: involved in, ISS
- EMP2: involved in, ISS
- CD81: involved in, ISS

protein localization to site of double-strand break (biological process, GO:1990166)
- MDC1: involved in, ISS

protein oxidation (biological process, GO:0018158)
- APOA2: involved in, ISS

protein peptidyl-prolyl isomerization (biological process, GO:0000413)
- PPIA: involved in, ISS

protein sialylation (biological process, GO:1990743)
- ST3GAL1: involved in, ISS

protein stabilization (biological process, GO:0050821)
- APOA1: involved in, ISS
- WIZ: involved in, ISS
- TRIM39: involved in, ISS
- APOA2: involved in, ISS

protein sumoylation (biological process, GO:0016925)
- SUMO1 (Small ubiquitin-related modifier): involved in, ISS

protein-containing complex assembly (biological process, GO:0065003)
- SOX9: involved in, ISS
- PML: involved in, ISS

proteoglycan biosynthetic process (biological process, GO:0030166)
- BMPR2: involved in, ISS
- BMPR1B: involved in, ISS
- XYLT1: involved in, ISS

proteoglycan metabolic process (biological process, GO:0006029)
- b4Gal-T7: involved in, ISS

proteolysis (biological process, GO:0006508)
- CASP3: involved in, ISS
- F9: involved in, ISS
- TPP1: involved in, ISS

proton motive force-driven ATP synthesis (biological process, GO:0015986)
- ATP5F1A: involved in, ISS
- MT-ATP6: involved in, ISS

proton transmembrane transport (biological process, GO:1902600)
- MT-ATP6: involved in, ISS

putamen development (biological process, GO:0021758)
- FOXP2: involved in, ISS

pyruvate decarboxylation to acetyl-CoA (biological process, GO:0006086)
- PDHA1: involved in, ISS

rRNA metabolic process (biological process, GO:0016072)
- MYC: acts upstream of, ISS

rRNA transcription (biological process, GO:0009303)
- ANG: involved in, ISS

reactive oxygen species metabolic process (biological process, GO:0072593)
- IFI6: involved in, ISS
- NDUFS3: involved in, ISS
- SOD1: involved in, ISS
- NDUFS4: involved in, ISS

receptor catabolic process (biological process, GO:0032801)
- TGFB1: involved in, ISS

receptor internalization (biological process, GO:0031623)
- CD81: involved in, ISS
- CAV1: involved in, ISS

receptor recycling (biological process, GO:0001881)
- ALS2: involved in, ISS

reelin-mediated signaling pathway (biological process, GO:0038026)
- PAFAH1B1: involved in, ISS

regulation of CD8-positive, alpha-beta cytotoxic T cell extravasation (biological process, GO:2000452)
- RIPK3: involved in, ISS

regulation of DNA-templated transcription (biological process, GO:0006355)
- MYC: involved in, ISS

regulation of Fas signaling pathway (biological process, GO:1902044)
- SP100: involved in, ISS

regulation of NMDA receptor activity (biological process, GO:2000310)
- OPRM1: involved in, ISS

regulation of Notch signaling pathway (biological process, GO:0008593)
- MFNG: involved in, ISS
- POFUT1: involved in, ISS

regulation of RNA splicing (biological process, GO:0043484)
- AFF2: involved in, ISS

regulation of Rho protein signal transduction (biological process, GO:0035023)
- PKP4: involved in, ISS

regulation of T cell mediated cytotoxicity (biological process, GO:0001914)
- RIPK3: involved in, ISS

regulation of TOR signaling (biological process, GO:0032006)
- FLCN: involved in, ISS
- GBA1: involved in, ISS

regulation of actin filament polymerization (biological process, GO:0030833)
- PAK3: involved in, ISS

regulation of activated T cell proliferation (biological process, GO:0046006)
- RIPK3: involved in, ISS

regulation of activation-induced cell death of T cells (biological process, GO:0070235)
- RIPK3: involved in, ISS

regulation of adaptive immune response (biological process, GO:0002819)
- RIPK3: involved in, ISS

regulation of alternative mRNA splicing, via spliceosome (biological process, GO:0000381)
- DDX5: involved in, ISS
- RBMX: involved in, ISS

regulation of androgen receptor signaling pathway (biological process, GO:0060765)
- DDX5: involved in, ISS

regulation of angiogenesis (biological process, GO:0045765)
- LEP: involved in, ISS
- EMP2: involved in, ISS
- SP100: involved in, ISS

regulation of apoptotic process (biological process, GO:0042981)
- SOX9: involved in, ISS
- APEX1: involved in, ISS

regulation of apoptotic signaling pathway (biological process, GO:2001233)
- PPIA: involved in, ISS

regulation of appetite (biological process, GO:0032098)
- HTR2C: involved in, ISS
- NOD2: involved in, ISS

regulation of behavior (biological process, GO:0050795)
- CCL3: involved in, ISS

regulation of blood pressure (biological process, GO:0008217)
- ACE: involved in, ISS
- SOD1: involved in, ISS

regulation of bone remodeling (biological process, GO:0046850)
- LEP: involved in, ISS

regulation of brood size (biological process, GO:0060378)
- G2HGU0: acts upstream of positive effect, ISS

regulation of brown fat cell differentiation (biological process, GO:0090335)
- LEP: involved in, ISS

regulation of canonical Wnt signaling pathway (biological process, GO:0060828)
- GPC3: involved in, ISS

regulation of cartilage development (biological process, GO:0061035)
- SOX9: involved in, ISS

regulation of cell cycle (biological process, GO:0051726)
- LEP: involved in, ISS

regulation of cell cycle G1/S phase transition (biological process, GO:1902806)
- TRIM39: involved in, ISS

regulation of cell cycle process (biological process, GO:0010564)
- SOX9: involved in, ISS

regulation of cell junction assembly (biological process, GO:1901888)
- RAP1B: involved in, ISS

regulation of cell migration (biological process, GO:0030334)
- ROCK1: involved in, ISS
- KRT5: involved in, ISS
- RCC2: involved in, ISS
- FUT3: involved in, ISS

regulation of cell population proliferation (biological process, GO:0042127)
- TGFB2: involved in, ISS
- SOX9: involved in, ISS
- FUT3: involved in, ISS

regulation of cell proliferation involved in tissue homeostasis (biological process, GO:0060784)
- SOX9: involved in, ISS

regulation of cell shape (biological process, GO:0008360)
- ANXA1: involved in, ISS
- CCL3: involved in, ISS

regulation of centriole replication (biological process, GO:0046599)
- CPAP: involved in, ISS

regulation of corticotropin-releasing hormone secretion (biological process, GO:0043397)
- HTR2C: involved in, ISS

regulation of cytokine production involved in inflammatory response (biological process, GO:1900015)
- LEP: involved in, ISS

regulation of defecation (biological process, GO:2000292)
- DRD2: involved in, ISS

regulation of dopamine metabolic process (biological process, GO:0042053)
- HTR1A: involved in, ISS

regulation of dopamine secretion (biological process, GO:0014059)
- CHRNA6: acts upstream of or within, ISS

regulation of embryonic cell shape (biological process, GO:0016476)
- SEPTIN7: involved in, ISS

regulation of endosome size (biological process, GO:0051036)
- ALS2: involved in, ISS

regulation of endothelial cell migration (biological process, GO:0010594)
- EMP2: involved in, ISS

regulation of endothelial cell proliferation (biological process, GO:0001936)
- LEP: involved in, ISS

regulation of epidermal growth factor receptor signaling pathway (biological process, GO:0042058)
- IFI6: involved in, ISS

regulation of epithelial to mesenchymal transition (biological process, GO:0010717)
- TGFBR1: involved in, ISS

regulation of establishment of cell polarity (biological process, GO:2000114)
- RAP1B: involved in, ISS

regulation of extracellular matrix disassembly (biological process, GO:0010715)
- DDR1: involved in, ISS

regulation of extrinsic apoptotic signaling pathway via death domain receptors (biological process, GO:1902041)
- SP100: involved in, ISS

regulation of feeding behavior (biological process, GO:0060259)
- MCHR1: involved in, ISS

regulation of gene expression (biological process, GO:0010468)
- LHX1: involved in, ISS
- TGFBR1: involved in, ISS
- MEGF8: involved in, ISS (results in morphogenesis of ophthalmic nerve)

regulation of glomerular filtration (biological process, GO:0003093)
- EMP2: involved in, ISS

regulation of hormone secretion (biological process, GO:0046883)
- ANXA1: involved in, ISS

regulation of inflammatory response (biological process, GO:0050727)
- AHSG: involved in, ISS
- ANXA1: involved in, ISS

regulation of interleukin-1 production (biological process, GO:0032652)
- ANXA1: involved in, ISS

regulation of intracellular estrogen receptor signaling pathway (biological process, GO:0033146)
- DNAAF4: involved in, ISS

regulation of kinase activity (biological process, GO:0043549)
- EMP2: involved in, ISS

regulation of leukocyte cell-cell adhesion (biological process, GO:1903037)
- FUT9: involved in, ISS
- FUT4: involved in, ISS

regulation of leukocyte migration (biological process, GO:0002685)
- ANXA1: involved in, ISS

regulation of leukocyte tethering or rolling (biological process, GO:1903236)
- FUT9: involved in, ISS

regulation of lipid kinase activity (biological process, GO:0043550)
- RB1: involved in, ISS

regulation of lipopolysaccharide-mediated signaling pathway (biological process, GO:0031664)
- TRIM5: involved in, ISS

regulation of mRNA stability (biological process, GO:0043488)
- APEX1: involved in, ISS

regulation of macrophage migration (biological process, GO:1905521)
- CD81: involved in, ISS

regulation of mammary gland epithelial cell proliferation (biological process, GO:0033599)
- DEAF1: involved in, ISS

regulation of microtubule cytoskeleton organization (biological process, GO:0070507)
- ROCK1: involved in, ISS

regulation of mitochondrial membrane potential (biological process, GO:0051881)
- SOD1: involved in, ISS

regulation of mitotic cell cycle spindle assembly checkpoint (biological process, GO:0090266)
- CDK5RAP2: involved in, ISS

regulation of multicellular organism growth (biological process, GO:0040014)
- SOD1: involved in, ISS
- MBD5: involved in, ISS
- APP: involved in, ISS

regulation of natural killer cell activation (biological process, GO:0032814)
- LEP: involved in, ISS

regulation of natural killer cell mediated cytotoxicity (biological process, GO:0042269)
- LEP: involved in, ISS

regulation of natural killer cell proliferation (biological process, GO:0032817)
- LEP: involved in, ISS

regulation of nervous system process (biological process, GO:0031644)
- HTR2C: involved in, ISS

regulation of neurogenesis (biological process, GO:0050767)
- HMGB2: involved in, ISS

regulation of neuron apoptotic process (biological process, GO:0043523)
- PCSK9: involved in, ISS

regulation of neuron projection development (biological process, GO:0010975)
- IL1RAPL1: involved in, ISS

regulation of neurotransmitter receptor activity (biological process, GO:0099601)
- LYNX1: involved in, ISS

regulation of nitric-oxide synthase activity (biological process, GO:0050999)
- LEP: involved in, ISS

regulation of non-canonical Wnt signaling pathway (biological process, GO:2000050)
- GPC3: involved in, ISS

regulation of odontogenesis (biological process, GO:0042481)
- MSX1: involved in, ISS

regulation of osteoblast differentiation (biological process, GO:0045667)
- DDX5: involved in, ISS

regulation of postsynaptic density protein 95 clustering (biological process, GO:1902897)
- CRIPT: involved in, ISS

regulation of potassium ion transmembrane transport (biological process, GO:1901379)
- DPP6: involved in, ISS
- KCNS1: involved in, ISS

regulation of pro-B cell differentiation (biological process, GO:2000973)
- FNIP1: involved in, ISS
- FLCN: involved in, ISS

regulation of programmed necrotic cell death (biological process, GO:0062098)
- ASAH1: involved in, ISS

regulation of proteasomal protein catabolic process (biological process, GO:0061136)
- DNAAF4: involved in, ISS

regulation of protein localization (biological process, GO:0032880)
- KRT5: involved in, ISS

regulation of protein localization to plasma membrane (biological process, GO:1903076)
- AR: acts upstream of, ISS

regulation of protein stability (biological process, GO:0031647)
- CASP3: involved in, ISS

regulation of sensory perception of pain (biological process, GO:0051930)
- ACP3: involved in, ISS (part of detection of temperature stimulus involved in sensory perception of pain)
- CCL3: involved in, ISS

regulation of serotonin secretion (biological process, GO:0014062)
- HTR1A: involved in, ISS

regulation of skeletal muscle cell differentiation (biological process, GO:2001014)
- DDX5: involved in, ISS

regulation of somatic stem cell population maintenance (biological process, GO:1904672)
- MYC: involved in, ISS

regulation of stem cell proliferation (biological process, GO:0072091)
- HMGB2: involved in, ISS

regulation of steroid biosynthetic process (biological process, GO:0050810)
- ASAH1: involved in, ISS

regulation of synapse pruning (biological process, GO:1905806)
- ADGRG1: involved in, ISS

regulation of synapse structure or activity (biological process, GO:0050803)
- APP: involved in, ISS

regulation of synaptic plasticity (biological process, GO:0048167)
- ACE: involved in, ISS
- GRIN2A: involved in, ISS

regulation of telomere maintenance (biological process, GO:0032204)
- MYC: involved in, ISS

regulation of testosterone biosynthetic process (biological process, GO:2000224)
- BGLAP: involved in, ISS

regulation of thalamus size (biological process, GO:0090067)
- SLC6A4 (Transporter): involved in, ISS

regulation of transcription by RNA polymerase II (biological process, GO:0006357)
- MAPK14: involved in, ISS
- DDX5: involved in, ISS
- BRCA1: involved in, ISS

regulation of transforming growth factor beta2 production (biological process, GO:0032909)
- TGFB2: involved in, ISS

regulation of translation (biological process, GO:0006417)
- APP: involved in, ISS

regulation of type II interferon production (biological process, GO:0032649)
- RIPK3: involved in, ISS

regulation of vasculogenesis (biological process, GO:2001212)
- EMP2: involved in, ISS

regulation of viral genome replication (biological process, GO:0045069)
- PPIA: involved in, ISS

relaxation of vascular associated smooth muscle (biological process, GO:0060087)
- SOD1: involved in, ISS

release of sequestered calcium ion into cytosol by sarcoplasmic reticulum (biological process, GO:0014808)
- CCL3: involved in, ISS

removal of superoxide radicals (biological process, GO:0019430)
- MB: involved in, ISS
- SOD1: involved in, ISS

renal vesicle induction (biological process, GO:0072034)
- SOX9: involved in, ISS

renal vesicle morphogenesis (biological process, GO:0072077)
- LHX1: involved in, ISS

replication fork processing (biological process, GO:0031297)
- ATRX: involved in, ISS

respiratory chain complex IV assembly (biological process, GO:0008535)
- MT-CO3: involved in, ISS

respiratory electron transport chain (biological process, GO:0022904)
- PPARGC1A: involved in, ISS
- UQCRFS1: involved in, ISS

response to antibiotic (biological process, GO:0046677)
- HSP90AA1: involved in, ISS
- G2HHN5: involved in, ISS

response to axon injury (biological process, GO:0048678)
- SOD1: involved in, ISS

response to bacterium (biological process, GO:0009617)
- DEFB1: involved in, ISS

response to cAMP (biological process, GO:0051591)
- NDUFS4: involved in, ISS

response to cholesterol (biological process, GO:0070723)
- CCL3: involved in, ISS
- TGFB1: involved in, ISS

response to cold (biological process, GO:0009409)
- HSPA2 (Heat shock-related 70 kDa protein 2): involved in, ISS
- HSP90AA1: involved in, ISS
- G2HFN5 (60 kDa heat shock protein, mitochondrial): involved in, ISS
- G2HE96 (Heat shock-related 70 kDa protein 2): involved in, ISS
- HSPD1 (60 kDa heat shock protein, mitochondrial): involved in, ISS
- G2HG50 (60 kDa heat shock protein, mitochondrial): involved in, ISS
- G2HHN5: involved in, ISS

response to endoplasmic reticulum stress (biological process, GO:0034976)
- CFTR: involved in, ISS

response to estradiol (biological process, GO:0032355)
- TGFB1: involved in, ISS

response to ethanol (biological process, GO:0045471)
- SOD1: involved in, ISS

response to fatty acid (biological process, GO:0070542)
- SOX9: involved in, ISS

response to glucocorticoid (biological process, GO:0051384)
- IL10: involved in, ISS

response to glucose (biological process, GO:0009749)
- LPL: involved in, ISS

response to growth hormone (biological process, GO:0060416)
- AKT1 (RAC-alpha serine/threonine-protein kinase): involved in, ISS
- IGFBP5 (Insulin-like growth factor-binding protein 5): involved in, ISS
- AKT2 (RAC-alpha serine/threonine-protein kinase): involved in, ISS

response to heat (biological process, GO:0009408)
- HSPA2: involved in, ISS
- HSP90AA1: involved in, ISS
- G2HE96: involved in, ISS
- SOD1: involved in, ISS
- CKM: involved in, ISS
- G2HHN5: involved in, ISS

response to hydrogen peroxide (biological process, GO:0042542)
- SOD1: involved in, ISS

response to hypoxia (biological process, GO:0001666)
- ANG: involved in, ISS
- TGFB3: involved in, ISS
- PML: involved in, ISS
- CHRNA4: involved in, ISS

response to insulin-like growth factor stimulus (biological process, GO:1990418)
- AKT1: involved in, ISS
- AKT2: involved in, ISS

response to light stimulus (biological process, GO:0009416)
- GNAT1: involved in, ISS (part of pinealocyte; part of pineal body)

response to lipopolysaccharide (biological process, GO:0032496)
- HMGB2: involved in, ISS

response to mechanical stimulus (biological process, GO:0009612)
- KRT5: involved in, ISS

response to molecule of bacterial origin (biological process, GO:0002237)
- IL10: involved in, ISS

response to muramyl dipeptide (biological process, GO:0032495)
- NOD2: involved in, ISS

response to muscle activity (biological process, GO:0014850)
- PPARGC1A: involved in, ISS

response to oxidative stress (biological process, GO:0006979)
- ERCC1: involved in, ISS
- CHRNA4: involved in, ISS
- ALS2: involved in, ISS

response to pain (biological process, GO:0048265)
- MRGPRX2: involved in, ISS

response to progesterone (biological process, GO:0032570)
- TGFB2: involved in, ISS
- TGFB3: involved in, ISS
- TGFB1: involved in, ISS

response to stress (biological process, GO:0006950)
- MCHR1: involved in, ISS

response to superoxide (biological process, GO:0000303)
- SOD1: involved in, ISS

response to toxic substance (biological process, GO:0009636)
- CCL3: involved in, ISS

response to virus (biological process, GO:0009615)
- IFIT3: involved in, ISS
- LIRa: involved in, ISS

response to wounding (biological process, GO:0009611)
- TGFB2: involved in, ISS
- C2AH2orf40: involved in, ISS (occurs in brain ependyma; occurs in choroid plexus) PMID:21349154
- TGFB1: involved in, ISS

response to xenobiotic stimulus (biological process, GO:0009410)
- MYC: involved in, ISS

retina development in camera-type eye (biological process, GO:0060041)
- SOX9: involved in, ISS

retina homeostasis (biological process, GO:0001895)
- SOD1: involved in, ISS

retina layer formation (biological process, GO:0010842)
- LHX1: involved in, ISS

retinal rod cell differentiation (biological process, GO:0060221)
- SOX9: involved in, ISS

retinoid metabolic process (biological process, GO:0001523)
- ADH1B: involved in, ISS

ribosome biogenesis (biological process, GO:0042254)
- ABCF1: NOT involved in, ISS

ripoptosome assembly (biological process, GO:0097343)
- RIPK1: involved in, ISS

roof of mouth development (biological process, GO:0060021)
- MSX1: involved in, ISS

salivary gland morphogenesis (biological process, GO:0007435)
- TGFB2: involved in, ISS
- TGFB3: involved in, ISS
- TGFB1: involved in, ISS

sarcomere organization (biological process, GO:0045214)
- ACTN1: involved in, ISS (occurs in skeletal muscle myoblast)

sclerotome development (biological process, GO:0061056)
- MEOX1: involved in, ISS

semaphorin-plexin signaling pathway (biological process, GO:0071526)
- MET: involved in, ISS
- TYROBP: involved in, ISS

sensory perception of pain (biological process, GO:0019233)
- OPRM1: involved in, ISS

sensory perception of sound (biological process, GO:0007605)
- SOD1: involved in, ISS

serotonin metabolic process (biological process, GO:0042428)
- HTR1A: involved in, ISS

serotonin receptor signaling pathway (biological process, GO:0007210)
- HTR1A: involved in, ISS

sexual reproduction (biological process, GO:0019953)
- LEP: involved in, ISS

sialylation (biological process, GO:0097503)
- ST8SIA4: involved in, ISS
- ST3GAL1: involved in, ISS
- ST8SIA2: involved in, ISS
- ST8SIA3: involved in, ISS

signal transduction (biological process, GO:0007165)
- CHRNA6: involved in, ISS
- TGFB2: involved in, ISS
- SOX9: involved in, ISS
- CHRNA4: involved in, ISS
- LIRa: involved in, ISS

signaling (biological process, GO:0023052)
- TGFB2: involved in, ISS
- ANG: involved in, ISS
- CCL3: involved in, ISS

skeletal muscle acetylcholine-gated channel clustering (biological process, GO:0071340)
- LRP4: involved in, ISS

skeletal muscle fiber development (biological process, GO:0048741)
- ACTN1: involved in, ISS (occurs in skeletal muscle myoblast)
- CAV2: involved in, ISS

skeletal muscle satellite cell migration (biological process, GO:1902766)
- RHOC (Ras homolog family member C): involved in, ISS
- RHOA (Ras homolog family member A): involved in, ISS

skeletal system development (biological process, GO:0001501)
- SOX9: involved in, ISS

skin morphogenesis (biological process, GO:0043589)
- CDSN (Corneodesmosin): involved in, ISS

sleep (biological process, GO:0030431)
- MCHR1: involved in, ISS

smooth muscle cell migration (biological process, GO:0014909)
- DDR1: involved in, ISS

smooth muscle cell-matrix adhesion (biological process, GO:0061302)
- DDR1: involved in, ISS

sodium ion transmembrane transport (biological process, GO:0035725)
- SCNN1B: involved in, ISS
- SCNN1G: involved in, ISS
- SCNN1A: involved in, ISS

somatic stem cell population maintenance (biological process, GO:0035019)
- SOX9: involved in, ISS

somite development (biological process, GO:0061053)
- MEOX1: involved in, ISS

somitogenesis (biological process, GO:0001756)
- CRB2: involved in, ISS

sperm DNA condensation (biological process, GO:0035092)
- TNP2: involved in, ISS

sperm axoneme assembly (biological process, GO:0007288)
- DRC7: involved in, ISS

sperm capacitation (biological process, GO:0048240)
- CFTR: involved in, ISS

spermatogenesis (biological process, GO:0007283)
- SOX9: involved in, ISS
- DRC7: involved in, ISS
- SOD1: involved in, ISS
- ZDHHC5: involved in, ISS
- PRM2: involved in, ISS
- ASZ1: involved in, ISS
- ZSCAN21: involved in, ISS

sphingosine biosynthetic process (biological process, GO:0046512)
- ASAH1: involved in, ISS

spinal cord association neuron differentiation (biological process, GO:0021527)
- LHX1: involved in, ISS

spindle assembly involved in female meiosis (biological process, GO:0007056)
- TUBB8: involved in, ISS

spleen development (biological process, GO:0048536)
- FADD: involved in, ISS
- RIPK3: involved in, ISS

spliceosomal complex disassembly (biological process, GO:0000390)
- TFIP11: involved in, ISS

stem cell population maintenance (biological process, GO:0019827)
- NANOG: involved in, ISS

steroid metabolic process (biological process, GO:0008202)
- CYP17A1: involved in, ISS

stimulatory C-type lectin receptor signaling pathway (biological process, GO:0002223)
- KLRC2: involved in, ISS
- KLRD1: involved in, ISS
- TYROBP: involved in, ISS

stimulatory killer cell immunoglobulin-like receptor signaling pathway (biological process, GO:0002222)
- TYROBP: involved in, ISS

stress-activated MAPK cascade (biological process, GO:0051403)
- MAPK13: involved in, ISS

substance P catabolic process (biological process, GO:0010814)
- ACE: involved in, ISS

subtelomeric heterochromatin formation (biological process, GO:0031509)
- ATRX: involved in, ISS

succinate metabolic process (biological process, GO:0006105)
- ALDH5A1: involved in, ISS

superoxide metabolic process (biological process, GO:0006801)
- SOD1: involved in, ISS

supramolecular fiber organization (biological process, GO:0097435)
- b4Gal-T7: involved in, ISS

surfactant homeostasis (biological process, GO:0043129)
- NAPSA: involved in, ISS

synapse organization (biological process, GO:0050808)
- LRP4: involved in, ISS

synapse pruning (biological process, GO:0098883)
- CASP3: involved in, ISS
- XKR8: involved in, ISS

synaptic assembly at neuromuscular junction (biological process, GO:0051124)
- LRP4: involved in, ISS

synaptic transmission involved in micturition (biological process, GO:0060084)
- CHRNA6: involved in, ISS

synaptic transmission, cholinergic (biological process, GO:0007271)
- CHRNA4: involved in, ISS

synaptic transmission, glutamatergic (biological process, GO:0035249)
- ALS2: involved in, ISS

syncytium formation by cell-cell fusion (biological process, GO:0000768)
- ERVFRD-1: involved in, IDA PMID:14557543

telomere maintenance (biological process, GO:0000723)
- SP100: involved in, ISS

temperature homeostasis (biological process, GO:0001659)
- NOD2: involved in, ISS
- MC5R: involved in, ISS

thiamine metabolic process (biological process, GO:0006772)
- ACP3: involved in, ISS

thymus development (biological process, GO:0048538)
- FADD: involved in, ISS
- RIPK3: involved in, ISS

tissue homeostasis (biological process, GO:0001894)
- SOX9: involved in, ISS

toll-like receptor 8 signaling pathway (biological process, GO:0034158)
- MYD88: involved in, ISS

transcription by RNA polymerase II (biological process, GO:0006366)
- LHX1: involved in, ISS
- GTF2H4: involved in, ISS
- RBMX: involved in, ISS

transepithelial ammonium transport (biological process, GO:0070634)
- RHCG: involved in, ISS

transepithelial water transport (biological process, GO:0035377)
- CFTR: involved in, ISS

transforming growth factor beta receptor signaling pathway (biological process, GO:0007179)
- TGFB2: involved in, ISS
- TGFBR1: involved in, ISS
- TGFB3: involved in, ISS
- TGFB1: involved in, ISS

translational elongation (biological process, GO:0006414)
- EEF1A1: involved in, ISS

translational initiation (biological process, GO:0006413)
- EIF3L: involved in, ISS
- EIF3F: involved in, ISS
- Q2VIR2: involved in, ISS
- ABCF1: involved in, ISS

transmission of nerve impulse (biological process, GO:0019226)
- SOD1: involved in, ISS

transposable element silencing (biological process, GO:0010526)
- APOBEC3G: involved in, ISS
- ASZ1: involved in, ISS

triglyceride-rich lipoprotein particle clearance (biological process, GO:0071830)
- APOE: involved in, ISS

type B pancreatic cell proliferation (biological process, GO:0044342)
- BGLAP: involved in, ISS

ubiquitin-dependent protein catabolic process (biological process, GO:0006511)
- PPP1R11: involved in, ISS

ureteric bud development (biological process, GO:0001657)
- LHX1: involved in, ISS

urogenital system development (biological process, GO:0001655)
- LHX1: involved in, ISS

uterine epithelium development (biological process, GO:0035847)
- LHX1: involved in, ISS

uterus development (biological process, GO:0060065)
- LHX1: involved in, ISS

vagina development (biological process, GO:0060068)
- LHX1: involved in, ISS

vascular endothelial growth factor production (biological process, GO:0010573)
- TNF: involved in, ISS

very-low-density lipoprotein particle clearance (biological process, GO:0034447)
- APOE: involved in, ISS

vesicle fusion (biological process, GO:0006906)
- CAV2: involved in, ISS PMID:12743374

vesicle organization (biological process, GO:0016050)
- ALS2: involved in, ISS

visual learning (biological process, GO:0008542)
- APP: involved in, ISS

wound healing, spreading of cells (biological process, GO:0044319)
- RHOC: involved in, ISS
- DDR1: involved in, ISS
- RHOA: involved in, ISS

zymogen activation (biological process, GO:0031638)
- F9: involved in, ISS
- C1R: involved in, ISS
